Organism: Drosophila melanogaster
Source: Gene Ontology annotations
Aspect: molecular function
Further genes annotated only to more specific terms: 311
Evidence codes: IBA biological aspect of ancestor; IDA direct assay; IEA electronic annotation; IMP mutant phenotype; ISS sequence or structural similarity; TAS traceable author statement

Genes annotated directly (8):
- CG17140 (uncharacterized protein): enables, IDA PMID:14695259
- iav (inactive): enables, IEA; IBA
- Mpv17 (Mitochondrial inner membrane protein MPV17): enables, IDA (part of monoatomic ion transmembrane transport; occurs in mitochondrial inner membrane) PMID:37810222
- na (narrow abdomen): enables, IMP PMID:16364900; IEA
- nan (nanchung): enables, IEA; IBA
- nompC (no mechanoreceptor potential C): enables, IEA; ISS PMID:10744543
- pain (painless): enables, TAS PMID:14624845; IEA
- Porin2 (Porin2): enables, IDA PMID:14695259

Genes annotated directly: enables, IEA (65):
- alka (alkaliphile)
- Ca-alpha1D (Ca[2+]-channel protein alpha[[1]] subunit D)
- Ca-alpha1T (Ca[2+]-channel protein alpha[[1]] subunit T)
- cac (cacophony)
- CG11155 (uncharacterized protein)
- CG42260 (uncharacterized protein)
- CG6927 (uncharacterized protein)
- CG8916 (uncharacterized protein)
- clumsy (clumsy)
- CngA
- CngB
- Cngl (Cyclic nucleotide-gated ion channel-like)
- eag (ether a go-go)
- Ekar (Eye-enriched kainate receptor)
- Elk
- GluClalpha
- GluRIIA (Glutamate receptor IIA)
- GluRIIB (Glutamate receptor IIB)
- GluRIIC (Glutamate receptor IIC)
- GluRIID (Glutamate receptor IID)
- GluRIIE (Glutamate receptor IIE)
- Grd (Glycine receptor)
- Grik (grik)
- HisCl1
- Ih
- Ir25a (Ionotropic receptor 25a)
- Ir8a (Ionotropic receptor 8a)
- Itpr (Inositol 1,4,5,-trisphosphate receptor)
- KaiR1D (Kainate-type ionotropic glutamate receptor subunit 1D)
- KCNQ
- Lcch3
- nAChRalpha1 (nicotinic Acetylcholine Receptor alpha1)
- nAChRalpha2 (nicotinic Acetylcholine Receptor alpha2)
- nAChRalpha3 (nicotinic Acetylcholine Receptor alpha3)
- nAChRalpha4 (nicotinic Acetylcholine Receptor alpha4)
- nAChRalpha5 (nicotinic Acetylcholine Receptor alpha5)
- nAChRalpha6 (nicotinic Acetylcholine Receptor alpha6)
- nAChRalpha7 (nicotinic Acetylcholine Receptor alpha7)
- nAChRbeta1 (nicotinic Acetylcholine Receptor beta1)
- nAChRbeta2 (nicotinic Acetylcholine Receptor beta2)
- nAChRbeta3 (nicotinic Acetylcholine Receptor beta3)
- NaCP60E
- Nmdar1 (NMDA receptor 1)
- Nmdar2 (NMDA receptor 2)
- NtR (NtR)
- ort (ora transientless)
- para (paralytic)
- pHCl-1
- pHCl-2
- pyx (pyrexia)
- Rdl (Resistant to dieldrin)
- RyR (Ryanodine receptor)
- SecCl
- sei (seizure)
- Sh (Shaker)
- Shab (Shaker cognate b)
- Shal (Shaker cognate l)
- Shaw (Shaker cognate w)
- Shawl (Shaw-like)
- slo (slowpoke)
- trp (transient receptor potential)
- TrpA1
- trpl (transient receptor potential-like)
- Trpm
- wtrw (water witch)

Genes annotated directly: enables, ISS (9):
CG32262, CG12355, CG7970, CG32263, CG5906, CG14777, CG14778, plh, CG1662

Shown not to apply (1):
- bib (big brain)

GO term: monoatomic ion channel activity
Enables the facilitated diffusion of a monoatomic ion (by an energy-independent process) by passage through a transmembrane aqueous pore or channel without evidence for a carrier-mediated mechanism. May be either selective (it enables passage of a specific ion only) or non-selective (it enables passage of two or more ions of same charge but different size).
Identifier: GO:0005216
Parent terms: is a monoatomic ion transmembrane transporter activity; is a channel activity
Child terms with annotated genes: voltage-gated monoatomic ion channel activity (44); monoatomic anion channel activity (31); monoatomic cation channel activity (183); mechanosensitive monoatomic ion channel activity (11); ligand-gated monoatomic ion channel activity (273); temperature-gated ion channel activity (1)
